Organism: Homo sapiens
Source: Enrichr library Jensen TISSUES
Set type: genes or proteins expressed in a tissue or cell type
Resource: http://tissues.jensenlab.org/

Genes (94):
5S, ALB, ALPI, ATM, BMP4, BRCA1, BRCA2, CALM1, CALM2, CALM3, CD2, CD4, CD40LG, CD79A, CD8A, CDH1, CDKN2A, CDR1, CDR2, CDX2, CFTR, CHEK2, CLEC10A, CRIPTO, CTNNB1,
DAZ1, DAZL, DDX4, DICER1, DNMT3A, DNMT3B, DNMT3L, DPPA3, DUSP5, EIF4A1, EIF4A2, EIF4B, EOMES, ESR1, FGF2, FGF4, FGF5, FGF8, FIGLA, FUT4, G3V173, GATA4, GATA6, HRAS, IGF1,
IGF2, IGF2R, INS, KIT, KLF4, KRAS, LEFTY1, LIF, MEN1, MGAT4C, MLH1, MSH2, MSH6, MUTYH, MYC, MYD88, NANOG, NANOS3, NAT9, OGT, OTX2, PIWIL1, PIWIL2, PIWIL4, PMS1,
PMS2, POU5F1, PRDM1, PRDM14, PTCH1, PTEN, RET, SDHD, SMAD4, SOX17, SOX2, STRA8, TGFB1, TP53, TSC2, WNT3, XK, XRCC2, ZP3

Set: Germ
